# Pyruvate dehydrogenase E1-alpha deficiency ORPHA:79243

Organism: Homo sapiens
Source: Enrichr library Orphanet Augmented 2021
Set type: genes associated with a disease
Resource: http://www.orphadata.org/

Genes (102):
AARS1, ABCF2, AFG3L2, AHCY, AIFM1, APEH, ATAD3A, ATP5F1B, BCAT2, BOP1, C1QBP, CCDC86, CCT3, CCT7, CLUH, CYC1, DDX54, DNAAF5, DNAJC11, ECI1, EIF3B, EIF5A, ELAC2, ERAL1, FARSA,
FASTKD4, FH, FKBP4, GCAT, GCN1, GOT1, GOT2, HNRNPAB, HSP90AB1, HSPA9, IFRD2, IMMT, IMPDH2, LAS1L, LMNB2, LONP1, LSM4, MACROD1, MCAT, MDH2, MLST8, MRPL12, MRPL37, MRPL4, MRPS2,
MRPS26, MRPS34, MRTO4, MYBBP1A, NDUFV1, NOC2L, NUDC, PA2G4, PDHA1, PES1, PHB1, PMPCA, POLD2, POLDIP2, PPM1G, PPP5C, PRMT1, PRMT5, PRPF31, PSMC3, PSMD3, PTGES2, RANBP1, RCC1L, RECQL4,
RRP9, RUVBL2, SAE1, SARS2, SHMT2, SLC25A10, SLX9, SSRP1, STIP1, STOML2, TEDC2, THAP4, THOP1, TIMM13, TIMM44, TMEM161A, TOMM40, TRAP1, TSR1, TTLL12, TUBG1, TUFM, UQCRC1, USP5, VARS1,
WDR5, ZMYND19
